# dorsal periventricular hypothalamus

Organism: Danio rerio
Source: FishEnrichr library Anatomy GeneRIF Predicted zscore
Set type: genes predicted for the term from their co-expression with genes already linked to it

Genes (29):
atf3 cnr1 asic2 chn1 slit1a elovl4a tcf7l2 rxfp1 zic1 ntrk3a b3glcta vgll4a pcdh15a tgfb1a pth4 fgfrl1b mef2cb atp6v1h draxina fgf1a scube1 hsp70.3 mul2 nav3 mapk1
sim1a anos1a emx3 spred2b
